cysteinyl leukotriene receptor activity
Sus scrofa, Gene Ontology annotations

Combining with a cysteinyl leukotriene to initiate a change in cell activity. Cysteinyl leukotrienes are leukotrienes that contain a peptide group based on cysteine.

Identifier: GO:0001631
Synonyms: CysLT receptor
Parent terms: is a leukotriene receptor activity
Aspect: molecular function
Evidence codes: IBA biological aspect of ancestor

Genes annotated directly (2):
- CYSLTR1 (cysteinyl leukotriene receptor 1): enables, IBA
- CYSLTR2 (cysteinyl leukotriene receptor 2): enables, IBA
